Organism: Homo sapiens
Source: miEAA, miRPathDB Reactome mature

microRNAs (1):
hsa-miR-130b-3p

microRNA set: mRNA Editing: A to I Conversion
